Organism: Mus musculus
Source: Mouse Genome Informatics, Mammalian Phenotype annotations of single-gene genotypes

Genes whose perturbation gives this phenotype (2):
- Hoxa13 (homeobox A13): Hoxa13<Hd>/Hoxa13<Hd> PMID:10569982
- Kctd13 (potassium channel tetramerisation domain containing 13): Kctd13<em1Djla>/Kctd13<em1Djla> PMID:36196997

Phenotype: small penile bone
size reduction or truncation of the unique bone of variable size and shape located in the glans penis of most mammals except humans
Identifier: MP:0009104
Synonyms: small baculum; small os penis; small penial bone; truncated penis bone
Parent terms: is a abnormal penile bone morphology
